Vitamin K 1
Homo sapiens, Harmonizome dataset CTD Gene-Chemical Interactions

Link: http://ctdbase.org/detail.go?type=chem&acc=D010837
Set type: chemical
Association: gene-chemical associations by manual literature curation
Measurement: association by literature curation

Genes (12):
- CYP4F2 (cytochrome P450 family 4 subfamily F member 2)
- MGP (matrix Gla protein)
- BID (BH3 interacting domain death agonist)
- CASP3 (caspase 3)
- FASLG (Fas ligand)
- MAPK1 (mitogen-activated protein kinase 1)
- BCL2 (BCL2 apoptosis regulator)
- MAPK3 (mitogen-activated protein kinase 3)
- CASP8 (caspase 8)
- F2 (coagulation factor II, thrombin)
- GSTP1 (glutathione S-transferase pi 1)
- JUN (Jun proto-oncogene, AP-1 transcription factor subunit)
